Organism: Homo sapiens
Source: Human Phenotype Ontology gene annotations

Genes with this phenotype in their diseases (3):
- AQP5 (aquaporin 5): Diffuse palmoplantar keratoderma, Bothnian type (ORPHA:2337, frequent)
- CARD9 (caspase recruitment domain family member 9): predisposition to invasive fungal disease due to CARD9 deficiency (OMIM:212050)
- PTCRA (pre T cell antigen receptor alpha): immunodeficiency 126, susceptibility to (OMIM:620931, 1/1)

Phenotype: Chronic tinea infection
The term tinea means fungal infection, whereas dermatophyte refers to the fungal organisms that cause tinea. This term refers to a tinea infection that is chronic or recalcitrant to treatment and may be reflective of an immune defect.
Identifier: HP:0032259
Parent terms: is a Chronic infection
